# increased abdominal fat pad weight

Organism: Mus musculus
Source: Mouse Genome Informatics, Mammalian Phenotype annotations of single-gene genotypes

greater than average weight of the encapsulated adipose tissue in the abdomen

Genes whose perturbation gives this phenotype (14):
- Gt(ROSA)26Sor (gene trap ROSA 26, Philippe Soriano): Gt(ROSA)26Sor<tm1.1(CAG-Fto)Rdc>/Gt(ROSA)26Sor<tm1.1(CAG-Fto)Rdc> PMID:21076408; Gt(ROSA)26Sor<tm1.1(CAG-Fto)Rdc>/Gt(ROSA)26Sor<+> PMID:21076408
- Zg16 (zymogen granule protein 16): Zg16<tm1Lex>/Zg16<tm1Lex> PMID:27849619
- Tsn (translin): Tsn<Gt(OST63223)Lex>/Tsn<Gt(OST63223)Lex> PMID:12944470
- Cyp19a1 (cytochrome P450, family 19, subfamily a, polypeptide 1): Cyp19a1<tm1Toda>/Cyp19a1<tm1Toda> PMID:10862797
- Il1r1 (interleukin 1 receptor, type I): Il1r1<tm1Imx>/Il1r1<tm1Imx> PMID:16644674
- Alkbh7 (alkB homolog 7): Alkbh7<tm1.1Klng>/Alkbh7<tm1.1Klng> PMID:23572141
- Mc4r (melanocortin 4 receptor): Mc4r<tm1.1Fbz>/Mc4r<tm1.1Fbz> PMID:21969101; Mc4r<tm1.1Fbz>/Mc4r<+> PMID:21969101
- Lmna (lamin A): Lmna<em1Fenz>/Lmna<+> PMID:36583724
- Gpr61 (G protein-coupled receptor 61): Gpr61<tm1Dgen>/Gpr61<tm1Dgen> PMID:21971119
- Ceacam2 (CEA cell adhesion molecule 2): Ceacam2<tm1Snaj>/Ceacam2<tm1Snaj> PMID:20381490
- Terf2ip (telomeric repeat binding factor 2, interacting protein): Terf2ip<tm1.2Tdl>/Terf2ip<tm1.2Tdl> PMID:23791522
- Clec2h (C-type lectin domain family 2, member h): Clec2h<tm1.1Apma>/Clec2h<tm1.1Apma> PMID:35318366
- Ntrk2 (neurotrophic tyrosine kinase, receptor, type 2): Ntrk2<tm1Mini>/Ntrk2<+> PMID:24619096
- Ghr (growth hormone receptor): Ghr<tm1Jjk>/Ghr<tm1Jjk> PMID:15138153

Identifier: MP:0009286
Synonyms: increased abdominal fat depot weight
Parent terms: is a abnormal abdominal fat pad morphology
